# aerobic respiration (GO:0009060)

Organism: Drosophila melanogaster
Source: FlyEnrichr library GO Biological Process GeneRIF Predicted zscore
Set type: genes predicted for the term from their co-expression with genes already linked to it

Genes (23):
- cnk (connector enhancer of ksr)
- Dcr-1 (Dicer-1)
- disp (dispatched)
- enok (enoki mushroom)
- ken (ken and barbie)
- kug (kugelei)
- larp (La related protein)
- mei-41 (meiotic 41)
- Nipped-A (Nipped-A)
- Nup153 (Nucleoporin 153kD)
- Pak3 (Pak3)
- Polr2A (RNA polymerase II subunit A)
- POSH (Plenty of SH3s)
- RasGAP1 (Ras GTPase activating protein 1)
- RhoGEF2 (Rho guanine nucleotide exchange factor 2)
- rictor (rapamycin-insensitive companion of Tor)
- Rme-8 (Receptor mediated endocytosis 8)
- rno (rhinoceros)
- Rok (Rho kinase)
- shn (schnurri)
- sl (small wing)
- Sym (Symplekin)
- tefu (telomere fusion)
